Organism: Caenorhabditis elegans
Source: Gene Ontology annotations
Aspect: biological process
Evidence codes: IGI genetic interaction; IMP mutant phenotype

Genes annotated directly (11):
- vha-19 (V-type proton ATPase subunit S1): involved in, IMP PMID:22768351
- fog-3 (Anti-proliferative protein domain-containing protein): involved in, IGI with unc-13, rnp-1 PMID:25261697
- unc-13 (Phorbol ester/diacylglycerol-binding protein unc-13;Protein kinase C): involved in, IGI with fog-3, rnp-1 PMID:25261697
- lin-41 (Protein lin-41): involved in, IMP PMID:25261697
- gld-1 (Female germline-specific tumor suppressor gld-1): involved in, IGI with UniProtKB:G5ED29 PMID:15342467
- sig-7 (Peptidyl-prolyl cis-trans isomerase sig-7): involved in, IMP PMID:27541139
- rnp-1 (RNA-binding protein rnp-1): involved in, IGI with fog-3, unc-13 PMID:25261697; IMP PMID:25261697
- oma-2 (CCCH-type zinc finger protein oma-2): involved in, IGI with oma-1 PMID:11702779
- oma-1 (CCCH-type zinc finger protein oma-1): involved in, IGI with oma-2 PMID:11702779
- fem-3 (Sex-determination protein fem-3): involved in, IMP PMID:11702779
- atx-2 (Ataxin-2 homolog;Sm domain-containing protein): involved in, IGI with gld-1 PMID:15342467; IMP PMID:15342467

GO term: positive regulation of oocyte development
Any process that increases the rate or extent of the process whose specific outcome is the progression of an oocyte over time, from initial commitment of the cell to its specific fate, to the fully functional differentiated cell.
Identifier: GO:0060282
Parent terms: is a positive regulation of cell development; is a regulation of oocyte development; is a positive regulation of reproductive process
Regulates: positively regulates oocyte development
